Organism: Homo sapiens
Source: Enrichr library Rummagene signatures
Set type: gene sets mined from supplementary tables of open-access papers
Resource: https://rummagene.com/

Labelled up (84):
AK4 SACK1A DPYSL3 ACSS2 CARS1 EIF2B2 PPP1R2 HMGA1 ADSS2 OSTF1 CAP2 GFM1 HBEGF OSBPL9 GCC2 AK4P3 SERPINB2 NEK7 PPP1R2B IL1A UAP1 PLEK2 MGAT1 ZFAND1 CDKN1A
F3 NAGK ANXA4 PPIF FRMD6 HMGCS1 SERPINB1 BCAT2 YBX3 GMFB SHMT2 CALB2 PFKFB2 GSTO1 ANXA1 IL1RN PLAU PSMG1 S100A11 HADHB BCL2L1 RECQL PPP1R12A PLS3 SMYD2
NAMPT TGFA ALDH2 U2AF1 MLEC ME1 UFM1 NAPRT ACAT1 PSAT1 MARCKSL1 LYPLA1 MCCC2 ARL1 TALDO1 PPP1R2P1 CASP4 TNIP1 NUP210 CASP5 SEC31A PTER HMGA2 MOSPD2 RBBP9
DBN1 UBLCP1 UFSP2 SEC61B ANXA5 CXADR RALA BICD2 GFPT1

Gene list: PMC9899484-LSA-2022-01692 TableS2.xlsx-UP Transcripts Proteins-82 Common Elements In Up Transcripts And Proteins UT-SCC12A siDKC1
Study: PMC9899484
